# HrcA iModulon

Organism: Streptococcus pyogenes
Source: iModulonDB, dataset modulome
Method: independent component analysis of an RNA expression compendium
Expression variance explained: 1.19%

Member genes:
- hrcA (SP5448_02035): HrcA family transcriptional regulator [Transcription]
- grpE (SP5448_02040): heat shock protein GrpE [Posttranslational modification, protein turnover, chaperones]
- dnaK (SP5448_02045): molecular chaperone DnaK [Posttranslational modification, protein turnover, chaperones]
- dnaJ (SP5448_02050): molecular chaperone DnaJ [Posttranslational modification, protein turnover, chaperones]
- clpE (SP5448_03375): Clp protease ClpX [Posttranslational modification, protein turnover, chaperones]
- clpL (SP5448_06095): Clp protease ClpX [Posttranslational modification, protein turnover, chaperones]
- clpP (SP5448_07865): Clp protease [Function unknown]
- Z012_04635 (SP5448_08910): MutR family transcriptional regulator [Transcription]
- groL (SP5448_08915): molecular chaperone GroEL [Posttranslational modification, protein turnover, chaperones]
- groS (SP5448_08920): molecular chaperone GroES [Posttranslational modification, protein turnover, chaperones]

Regulator: HrcA
Category: Uncharacterized
Overlap with the known regulon: precision 50%, recall 100%
